Organism: Homo sapiens
Source: ChEA3 tissue library, other lower GI
Content: genes co-expressed with the factor in samples of this tissue

Co-expressed genes (300):
SLC9A7 SLC71A3P CFAP92 ZNF765 RP11-353N4.5 USP3 HMGN2P46 STK4 SUGT1 TMEM191C CD38 DLEU1 PA2G4P4 ZNF19 GAN F2RL3 RP11-252A24.2 LASP1NB CLDN34 CH17-472G23.2 SUZ12P1 SP140 BMS1P4 XKR4 IL2RA
IQANK1 PDXDC2P CHFR KRT18P31 RP11-451G4.2 C2orf92 AC002429.5 FCRL3 CSNK1G1 BRI3BP PDP2 RP11-381O7.3 CCDC200 IL21R RAB40AL ZNF383 DMAC2L TIMM23B RP11-497H16.7 ZC3H6 YIPF4 ZNF831 RP11-574K11.31 MRPL35P3 SPECC1L-ADORA2A
LINC00674 SLC44A3-AS1 ACSL6 TMEM209 ATP6V0D2 BMS1P1 INSL6 RRN3P3 KRT8P31 SLC25A16 LONP2 WASHC2EP ZNF154 AC005176.2 NKAPP1 ARID3B MLIP BCORP1 MLYCD ZNF891 RPS10P14 GPR65 CH17-385C13.2 ANOS2P ZNF385C
RP11-260N14.1 SMIM31 SUGT1P2 ZNF345 RP11-10O17.1 PGAM1P5 BMS1P2 EPB41L4A UHRF2P1 ITGAL PRPF18 SLC68A1 KLHL6 RP13-726E6.2 CFAP99 CD96 CCDC150P1 XKR9 MAPKAPK5 TPTEP1 TTC6 METTL21EP RCL1 PARG GANC
CYP4F30P RRN3P2 LLNLF-173C4.1 CPT2 CCDC180 NFATC3 ZNF267 LAT PARGP1 AC093642.5 PHB1P12 PTPRVP TNFRSF13C CD48 RP11-726G1.1 ZNF839 RP11-6B6.3 FBXW10B RP11-1305N21.3 CEP164P1 CD99P1 KLRK1 SMPDL3B RTL1 RBBP4P2
ADAM20P1 CARINH TAS2R12P RP11-15B24.5 RP11-206L10.8 KIF28P SHQ1 TPTE2P6 RP11-146B14.1 CALHM6 LDHAL6B HNRNPA3P7 LINC00431 FUT4 RCAN3 HNRNPA1P17 ZNF101P2 CARD14 ZNF778 IQCC RP11-119F19.4 CR848007.2 RP11-43F13.1 RPL23AP53 CTC-250P20.2
RPL23AP22 RP11-495P10.10 MMP12 CRYZP2 CTC-527H23.1 HAPSTR1 CC2D2B ZC3H10 KRT18P57 PPP2R2D ANKRD18A KRT18P63 SMG1P6 RP11-274B21.13 IL21 RP11-848G14.2 IDSP1 AGO2 RNY4P13 RBBP4P1 LYZ RP11-275F13.3 RP11-403I13.4 ACTG1P10 RP11-572F4.1
GPR61 RP11-212P7.1 RP11-124L9.6 IFITM4P C12orf60 GJA9 HMGN2P28 CASP8AP2 RP11-236F9.2 PMM2 ENPP7P8 RP11-505K9.4 CHRNA5 MRPS6P2 SIGLEC6 RP11-128B16.5 RP11-100G15.12 RP11-433C9.3 BCLAF3 IL36RN SNRPCP4 CCDC196 TTN RP11-481L19.2 SPTLC1P1
ZP3RP EIF4ENIF1 UBE2Q2P1 KCNJ10 XX-FW81066F1.2 PHB1P8 HERC2P4 EMP2 HSD3B1 PDXDC1 ANKRD18CP MRLN LMNTD1 KIAA2012 MT1JP RP11-403I13.9 H3C1 OR2A9P TRGV2 ANTXRLP1 AC025263.3 ENPP7P3 ESRRAP2 AC130709.1 ANKRD20A4P
UBE2L2 API5P2 RP11-119D9.4 RP11-481L19.3 RP11-84A14.6 TRGV5 RP3-370M22.8 KRT18P7 SUGT1P1 LRRC8B OR5BK1P DEFB109B FAM238A RP11-23J9.7 RP11-15B24.3 RP11-834C11.7 HSFY2 TRGV3 BTG1P1 ENPP7P4 OR2A1 ATXN3L TRGV1 STPG4 FDPSP7
SLC25A24P1 SLCO5A1 PKD1L3 BMS1P7 RP11-98L12.2 TMEM247 PPP1R2P1 AGAP13P GPR79P IMPA1P1 RPL23AP30 OR8B1P HMGN2P20 HNRNPA1P7 AC096579.13 ULK4P1 VENTXP6 SMIM35 RBMY2TP NBPF5P RP11-885B4.2 PDZK1P1 FAM238B SMIM2 RP11-690I21.3
AC007283.4 RP11-144C15.1 GRIP2 RPL23AP18 DEFB109A NBPF4 CEACAM20 NIPA2P1 RP11-550I24.3 GLUD1P2 CTD-2547E10.6 RP5-937E21.8 RP11-69H7.2 PRSS51 RP11-586K12.13 LDC1P TRGV4 AKR1C8 ALPP BP-2171C21.2 PPP1R2 RP11-303G3.6 ABCB1 MOXD2P LRRC77P

Transcription factor: IKZF3 (IKAROS family zinc finger 3)
